# Lymphocyte Proliferation (GO:0046651)

Organism: Homo sapiens
Source: Enrichr library GO Biological Process 2026
Set type: genes annotated to a Gene Ontology biological process
Resource: http://www.geneontology.org/

Genes (31):
- TNFRSF14 (TNF receptor superfamily member 14)
- ELF4 (E74 like ETS transcription factor 4)
- EMP2 (epithelial membrane protein 2)
- CD19 (CD19 molecule)
- MSN (moesin)
- PIK3CG (phosphatidylinositol-4,5-bisphosphate 3-kinase catalytic subunit gamma)
- CR2 (complement C3d receptor 2)
- RASGRP1 (RAS guanyl releasing protein 1)
- LYN (LYN proto-oncogene, Src family tyrosine kinase)
- TNFSF14 (TNF superfamily member 14)
- VAV1 (vav guanine nucleotide exchange factor 1)
- LMBR1L (limb development membrane protein 1 like)
- HSPD1 (heat shock protein family D (Hsp60) member 1)
- HELLS (helicase, lymphoid specific)
- CD70 (CD70 molecule)
- CD180 (CD180 molecule)
- CTPS1 (CTP synthase 1)
- PPP3CB (protein phosphatase 3 catalytic subunit beta)
- BCL2 (BCL2 apoptosis regulator)
- CD40LG (CD40 ligand)
- PTPRC (protein tyrosine phosphatase receptor type C)
- CD40 (CD40 molecule)
- FLT3 (fms related receptor tyrosine kinase 3)
- TNFRSF4 (TNF receptor superfamily member 4)
- CD79A (CD79a molecule)
- IL10 (interleukin 10)
- MEF2C (myocyte enhancer factor 2C)
- EBI3 (Epstein-Barr virus induced 3)
- MS4A1 (membrane spanning 4-domains A1)
- PCYT1A (phosphate cytidylyltransferase 1A, choline)
- IFNB1 (interferon beta 1)
